Organism: Danio rerio
Source: FishEnrichr library GO Biological Process GeneRIF
Set type: genes linked to the term through PubMed papers that mention both

Genes (13):
- gna13a (G protein subunit alpha 13a)
- ror2 (receptor tyrosine kinase-like orphan receptor 2)
- zbtb4 (zinc finger and BTB domain containing 4)
- gna12a (G protein subunit alpha 12a)
- lbx2 (ladybird homeobox 2)
- efemp2a (EGF-like fibulin extracellular matrix protein 2a)
- celf1 (cugbp, Elav-like family member 1)
- vangl2 (VANGL planar cell polarity protein 2)
- wnt11 (wingless-type MMTV integration site family, member 11)
- wnt8a (wingless-type MMTV integration site family, member 8a)
- cdh1 (cadherin 1, type 1, E-cadherin (epithelial))
- stat3 (signal transducer and activator of transcription 3 (acute-phase response factor))
- dhx16 (DEAH-box helicase 16)

Set: cell migration involved in gastrulation (GO:0042074)
